Organism: Pseudomonas aeruginosa PAO1
Source: Gene Ontology annotations
Aspect: molecular function
Evidence codes: IEA electronic annotation

Genes annotated directly (1):
- sbcB: enables, IEA

GO term: single-stranded DNA 3'-5' DNA exonuclease activity
Catalysis of the sequential cleavage of mononucleotides from a free 3' terminus of a single-stranded DNA molecule.
Identifier: GO:0008310
Synonyms: single-stranded DNA 3'-5' exodeoxyribonuclease activity
Parent terms: is a 3'-5'-DNA exonuclease activity; is a single-stranded DNA exodeoxyribonuclease activity
